microRNA set: GO0001569 patterning of blood vessels
Species: Mus musculus
Database: miEAA, miRWalk GO mature

microRNAs (37):
mmu-let-7b-5p mmu-miR-106b-5p mmu-miR-124-3p mmu-miR-133a-3p mmu-miR-140-5p mmu-miR-149-5p mmu-miR-150-5p mmu-miR-15a-5p mmu-miR-16-5p mmu-miR-17-5p mmu-miR-181a-5p mmu-miR-182-5p mmu-miR-190a-5p mmu-miR-19b-3p mmu-miR-1a-3p mmu-miR-200a-3p mmu-miR-200b-3p mmu-miR-200c-3p mmu-miR-206-3p mmu-miR-20a-5p mmu-miR-20b-5p mmu-miR-223-3p mmu-miR-26a-5p mmu-miR-26b-5p mmu-miR-27b-3p
mmu-miR-301b-3p mmu-miR-30e-5p mmu-miR-324-3p mmu-miR-340-5p mmu-miR-34b-5p mmu-miR-375-3p mmu-miR-425-5p mmu-miR-429-3p mmu-miR-541-5p mmu-miR-7b-5p mmu-miR-9-5p mmu-miR-93-5p
